Organism: Mus musculus
Source: MSigDB 2026.2.Mm, Mammalian Phenotype Ontology

Members (52):
Adamts13 Alox12 Ano6 Anxa2 App Bmal1 Cd36 F2 F2rl2 F2rl3 Fads2 Fbln5 Fermt3 Fundc2 Gas6 Gdf15 Gnaz Gp1bb Gpx3 Itgb3 Kng1 Mertk Mfap2 Mink1 Mmrn1
Nbeal2 Nt5e P2ry1 P2ry12 Pf4 Pik3c2a Pik3cg Plat Plau Procr Pros1 Proz Ptger3 Ptgir Ptgs1 Ptgs2 Rap1b Rgs18 Scube1 Sell Serpina10 Serpinc1 Serpind1 Thbd Tspan18
Vwf Yod1

Set: MP_ABNORMAL_SUSCEPTIBILITY_TO_INDUCED_THROMBOSIS
any anomaly in the formation of thrombi following stimulation of thrombosis by an external agent
Exact source: MP:0020408
